[pyruvate dehydrogenase (acetyl-transferring)]-phosphatase activity
Homo sapiens, Gene Ontology annotations

Catalysis of the reaction: O-phospho-L-seryl-[pyruvate dehydrogenase E1 alpha subunit] + H2O = L-seryl-[pyruvate dehydrogenase E1 alpha subunit] + phosphate.

Identifier: GO:0004741
Synonyms: [pyruvate dehydrogenase (lipoamide)] phosphatase activity; [pyruvate dehydrogenase (lipoamide)] phosphatase, intrinsic catalyst activity; pyruvate dehydrogenase (lipoamide) phosphatase activity
Parent terms: is a protein serine/threonine phosphatase activity
Aspect: molecular function
Evidence codes: IBA biological aspect of ancestor; IDA direct assay; IEA electronic annotation; ISS sequence or structural similarity; NAS non-traceable author statement

Genes annotated directly (2):
- PDP1 (pyruvate dehydrogenase phosphatase catalytic subunit 1): enables, IDA PMID:15554715; IDA PMID:15855260; IEA; IBA
- PDP2 (pyruvate dehydrogenase phosphatase catalytic subunit 2): enables, IDA PMID:15855260; IEA; ISS; IBA

Complexes and other annotated entities (1):
- Mitochondrial pyruvate dehydrogenase serine/threonine phosphatase complex: enables, NAS PMID:6293549
